Organism: Rattus norvegicus
Source: Rat Genome Database disease ontology annotations
Evidence codes: ISO sequence orthology

Genes annotated directly (2):
- Kl (Klotho): ISO from CTD PMID:20394945
- Cyp24a1 (cytochrome P450, family 24, subfamily a, polypeptide 1): ISO from OMIM; ISO from ClinVar PMID:19961857

Disease: infantile hypercalcemia 1
A hypercalcemia that has material basis in homozygous or compound heterozygous mutation in the CYP24A1 gene on chromosome 20q13.
Identifier: DOID:0061136
Synonyms: HCINF1; Idiopathic Hypercalcemia of Infancy
Parent terms: is a autosomal recessive disease; is a inherited metabolic disorder; is a Infantile Hypercalcemia
